Organism: Homo sapiens
Source: TFLink, small- and large-scale evidence

Targets (3):
IL2, ILF3, ACRV1

Transcription factor: ILF2 (interleukin enhancer binding factor 2)
